Disease: oculoauricular syndrome
Species: Xenopus laevis
Database: Alliance of Genome Resources disease annotations
Description: A syndrome characterized by microcornea, microphthalmia, anterior-segment dysgenesis, cataract, coloboma of various parts of the eye, abnormalities of the retinal pigment epithelium, and rod-cone dystrophy and a particular cleft ear lobule.
Identifier: DOID:0060482
Synonyms: HMX1-RELATED CONDITION; microphthalmia, microcornea, anterior segment dysgenesis, cataract, ocular coloboma, retinal pigment epithelium abnormalities, rod-cone dystrophy, and anomalies of the external ear; OCACS; SCHORDERET-MUNIER-FRANCESCHETTI SYNDROME
Parent terms: is a syndrome; is a Eye Abnormalities
Evidence codes: IEA electronic annotation

Associated genes (2):
- hmx1.S (H6 family homeobox 1 S homeolog): implicated via orthology, IEA based on HMX1 (Hsa)
- hmx1.L (H6 family homeobox 1 L homeolog): implicated via orthology, IEA based on HMX1 (Hsa)
